Organism: Homo sapiens
Source: Enrichr library PFOCR Pathways 2023
Set type: genes read from a pathway figure of a published paper
Resource: https://pfocr.wikipathways.org/

Genes (9):
EGR1 IRAK1 TRAF6 MYD88 LBP CD14 TNF IRF3 IRAK4

Gene list: PMC5126119 F2
Study: PMC5126119
